Organism: Homo sapiens
Source: GeneSigDB
Tissue: Colon
Study organism: Human
Platform: Custom cDNA Array
Source paper: PMID 16397240, Table1d1

Genes (9):
CLDN1, NRCAM, SOX9, LEF1, EPHB2, EPHB4, CD44, BIRC5, EGFR

Signature: Colon_Grade06_12genes_WntSignaling
Table 1d. Expression and P values for most genes affected by Wnt signaling in human colorectal cancer
